Trichophyton rubrum: curated Gene Ontology annotations
Source: UniProt-GOA
Evidence codes: ISS sequence or structural similarity

mitochondrial inner membrane (cellular component, GO:0005743)
- COB (Cytochrome b): located in, ISS
- COXIII (Cytochrome c oxidase subunit 3): located in, ISS
- COX2 (Cytochrome c oxidase subunit 2): located in, ISS
- COX1 (Cytochrome c oxidase subunit 1): located in, ISS

cytochrome-c oxidase activity (molecular function, GO:0004129)
- COXIII: enables, ISS
- COX2: enables, ISS
- COX1: enables, ISS
